# EVI5

Organism: Homo sapiens
Source: miEAA, NPInter mature

microRNAs (29):
hsa-miR-1231, hsa-miR-144-3p, hsa-miR-148b-3p, hsa-miR-150-3p, hsa-miR-182-3p, hsa-miR-199a-3p, hsa-miR-199b-3p, hsa-miR-203a-3p, hsa-miR-204-5p, hsa-miR-2053, hsa-miR-2054, hsa-miR-20b-3p, hsa-miR-211-5p, hsa-miR-29a-3p, hsa-miR-3143, hsa-miR-32-3p, hsa-miR-320e, hsa-miR-374a-3p, hsa-miR-374b-3p, hsa-miR-4328, hsa-miR-501-3p, hsa-miR-502-3p, hsa-miR-542-3p, hsa-miR-559, hsa-miR-567,
hsa-miR-624-3p, hsa-miR-628-3p, hsa-miR-654-3p, hsa-miR-92a-1-5p
